# NONHSAG011964

Organism: Homo sapiens
Source: miEAA, NPInter mature

microRNAs (2):
hsa-miR-196b-3p hsa-miR-216a-3p
